GO term: sprouting angiogenesis
Species: Mus musculus
Database: Gene Ontology annotations
Description: The extension of new blood vessels from existing vessels into avascular tissues, this process includes the specialization of endothelial cells into leading tip and stalk cells, proliferation and migration of the endothelial cells and cell adhesion resulting in angiogenic sprout fusion or lumen formation.
Identifier: GO:0002040
Parent terms: is a angiogenesis
Child terms with annotated genes: cell migration involved in sprouting angiogenesis (24); blood vessel endothelial cell proliferation involved in sprouting angiogenesis (6); endothelial tip cell fate specification (2); endothelial stalk cell fate specification (1); angiogenic sprout fusion (1)
Aspect: biological process
Evidence codes: IBA biological aspect of ancestor; IDA direct assay; IEA electronic annotation; IMP mutant phenotype; ISO sequence orthology; ISS sequence or structural similarity

Genes annotated directly (36):
- Adgra2 (adhesion G protein-coupled receptor A2): acts upstream of or within, IMP (occurs in forebrain) PMID:23918385 | involved in, IMP PMID:21071672; IBA
- Parva (parvin, alpha): involved in, IMP PMID:19798050
- Jmjd6 (jumonji domain containing 6): involved in, IMP PMID:21300889
- Cdc42 (cell division cycle 42): involved in, ISO
- Pgf (placental growth factor): involved in, IBA; ISO
- Flvcr2 (feline leukemia virus subgroup C cellular receptor 2): acts upstream of or within, IMP PMID:32369453
- Vstm4 (V-set and transmembrane domain containing 4): acts upstream of or within, IDA PMID:31698979
- Notch1 (notch 1): acts upstream of or within, IMP (occurs in cardiovascular system) PMID:15809373; IMP (occurs in extraembryonic vascular system) PMID:15809373
- Jmjd8 (jumonji domain containing 8): acts upstream of or within, IMP (occurs in endothelial cell) PMID:27199445
- Esm1 (endothelial cell-specific molecule 1): involved in, IBA; IEA; ISO
- Flt1 (FMS-like tyrosine kinase 1): acts upstream of or within, IMP PMID:19758562 | involved in, IBA
- Ramp2 (receptor (calcitonin) activity modifying protein 2): involved in, IMP PMID:18097473
- Clec14a (C-type lectin domain family 14, member a): acts upstream of or within, IMP PMID:27991863
- E2f8 (E2F transcription factor 8): involved in, IMP PMID:22903062; IEA; ISO
- Ccbe1 (collagen and calcium binding EGF domains 1): involved in, ISS
- Loxl2 (lysyl oxidase-like 2): involved in, ISS; IBA; IEA; ISO
- Tgfb1 (transforming growth factor, beta 1): acts upstream of, ISO
- Lef1 (lymphoid enhancer binding factor 1): acts upstream of or within, IMP PMID:19154719
- Vegfa (vascular endothelial growth factor A): involved in, IDA PMID:24401374; IBA
- Flt4 (FMS-like tyrosine kinase 4): involved in, IMP PMID:18594512; IBA
- Rnf213 (ring finger protein 213): involved in, ISS; IBA; ISO
- Prl2c2 (prolactin family 2, subfamily c, member 2): acts upstream of or within, IDA PMID:7527157
- Tek (TEK receptor tyrosine kinase): involved in, ISS; ISO
- Thbs1 (thrombospondin 1): involved in, ISO
- Otulin (OTU deubiquitinase with linear linkage specificity): involved in, IMP PMID:23708998
- Cdh13 (cadherin 13): involved in, IEA; ISO
- E2f7 (E2F transcription factor 7): involved in, IMP PMID:22903062; IEA; ISO
- Yjefn3 (YjeF N-terminal domain containing 3): involved in, ISS
- Nrarp (Notch-regulated ankyrin repeat protein): acts upstream of or within, IMP PMID:19154719; ISS
- Nrp1 (neuropilin 1): involved in, IMP PMID:24401374; IBA
- Tmem215 (transmembrane protein 215): acts upstream of or within, IMP PMID:30370660
- Naxe (NAD(P)HX epimerase): involved in, ISS; IEA; ISO
- Rspo3 (R-spondin 3): involved in, IMP PMID:26766444
- Angpt1 (angiopoietin 1): involved in, IEA; ISO
- Ptk2b (PTK2 protein tyrosine kinase 2 beta): involved in, IMP PMID:21640103
- Sema3e (sema domain, immunoglobulin domain (Ig), short basic domain, secreted, (semaphorin) 3E): involved in, IMP PMID:20385769

Genes annotated directly: involved in, IBA (4):
Reck Vegfb Vegfc Vegfd

Shown not to apply (1):
- Eng (endoglin): involved in, IMP PMID:19703439

Further genes annotated to more specific terms (29):
Adtrp Akt1 Bmp4 Bmper Cdh5 Ctnnd1 Dll1 Efnb2 Egr3 Ehd4 Epha2 Ephb4 Fgf2 Gpld1 Grem1 Itgb1 Itgb1bp1 Mia3 Micall1 Mmrn2 Nr4a1 Pacsin2 Pik3r3 Robo1 Rtn4
Sema5a Slit2 Sptbn4 Srf
